Organism: Mus musculus
Source: miEAA, miRTarBase mature

microRNAs (1):
- mmu-miR-425-5p

microRNA set: Cdk1
